Compound: CANDESARTAN CILEXETIL
Species: Homo sapiens
Database: DGIdb

Targets (14):
- AGTR1 (angiotensin II receptor type 1): inhibitor; ChEMBL, GuideToPharmacology, TEND, TTD, TdgClinicalTrial
- AR (androgen receptor): DTC
- CYP11B2 (cytochrome P450 family 11 subfamily B member 2): PharmGKB
- CYP3A4 (cytochrome P450 family 3 subfamily A member 4): DTC
- DOT1L (DOT1 like histone lysine methyltransferase): PharmGKB
- EDN1 (endothelin 1): NCI
- GPR83 (G protein-coupled receptor 83): PharmGKB
- KAT2A (lysine acetyltransferase 2A): DTC
- KCNK3 (potassium two pore domain channel subfamily K member 3): PharmGKB
- PLEKHJ1 (pleckstrin homology domain containing J1): PharmGKB
- SH2B3 (SH2B adaptor protein 3): PharmGKB
- SULT1C3 (sulfotransferase family 1C member 3): PharmGKB
- USP1 (ubiquitin specific peptidase 1): DTC
- VDR (vitamin D receptor): DTC
